Gene list: intermediate part of r10B
Species: Mus musculus
Database: Enrichr library Allen Brain Atlas
Set type: genes expressed above or below the brain average in a brain structure
Resource: http://www.brain-map.org/

Up-regulated or higher (301):
A4galt Aanat Abca7 Abcb11 Abcc2 Abcc8 Abtb2 Adam19 Adgrf1 Adm Agbl1 Agpat2 Agpat3 Aif1 Aifm2 Akna Alox12 Ankrd35 Ankrd55 Anxa2 Apaf1 Apol6 Armcx5 Asb2 Aspn
Atic Atp1b4 Atp2c2 Awat1 Bace2 Bach2 Barx2 Baz2b Bean1 Bin3 Bpifa3 Bpifb1 Bpnt2 Brdt C16ORF13 C16ORF92 C1ORF53 C1ORF64 C1qtnf6 C2cd2 C9ORF117 Calcb Capn3 Caskin2 Casp8ap2
Cast Ccdc110 Ccdc66 Cct8 Cd46 Cd80 Cda Cdc5l Cenpp Cep57 Cgn Chodl Cimap1a Clhc1 Clybl Cndp1 Cngb3 Cnih3 Cnr2 Colec12 Corin Cpt1a Cradd Crat Creb3l1
Cst11 Cth Ctsw Cyp26b1 Ddr1 Dhrs13 Dnai3 Dnajb7 Drc10 Dtl Dut Edil3 Eif4ebp3 Elf4 Endog Eno4 Ercc8 Esyt1 Etv3 Faim Fam170a Fam170b Fanca Fech Fgf13
Fgf15 Fgf20 Fggy Fktn Frs3 Fut4 Gab1 Gemin5 Gja8 Glt1d1 Gpsm3 Gpx1 Gyg1 H1f8 H3c8 Hacd1 Hars2 Hdhd3 Hlx Hmga1 Hoxa2 Hscb Hsf4 Hspb1 Ift46
Iho1 Ikzf1 Il20ra Il21 Itga3 Itpr3 Jkamp Kcnj14 Kcp Kctd5 Klhl15 Klhl24 Krt32 Layn Letmd1 Lgals1 Lipt2 Lmf1 Lrrc15 Lrrc34 Lrrc49 Lrrc8c Lrriq4 Ly75 Mbd3l1
Mc3r Mcm3 Med8 Mgat4a Mmp27 Mpzl3 Mr1 Mrpl22 Mrps2 Msh5 Msh6 Msn Mtbp Myb Myom2 Ncoa4 Ndufaf1 Ndufaf2 Nfatc2ip Nfe2l2 Nipal4 Nlrp3 Myc Npc1l1 Nucb1
Optn OR13C8 Or6s1 Otog P2rx6 Padi2 Palb2 Patl2 Pdgfd Pdpn Pex11b Pld5 Ppip5k2 Prss21 Prss42 Prss56 Prune2 Ptafr Pgf Ptpn18 Ptprt Rasgrp3 Rbbp5 Rbm3 Rcl1
Rin3 Rpia Runx1 Ryk Ryr3 S100a10 Sack1e Samd11 Saxo1 Sec24a Selenov Sema4a Sema4c Sephs1 SERPINA3 Sfmbt2 Sfrp1 Sfrp2 Sgo2a Shh Slc10a4 Slc12a7 Slc12a8 Slc16a10 Slc18a3
Slc22a13 Slc22a15 Slc25a31 Slc26a1 Slc27a2 Slc27a4 Slc38a12 Slc38a4 Slc39a9 Slc4a8 Rft1 SLCO6A1 Snx22 Snx6 Spesp1 Spmap2 Sprr1a Sprr3 St8sia4 Stil Stk32a Sync Syt8 Taar2 Taf13
TAS2R4 Tbx10 Tbx21 Tcfl5 Tex28 Tgm5 Tie1 Tinag Tiparp Tle6 Tmc4 Tmem114 Tmem160 Tmem43 Tmf1 Top2a Tprkb Trim16 Troap Trpv1 Tshb Tssc4 TTC30A Ttc34 Tubb1
Ube2g2 Usp54 Uts2 Vdr Vegfb Vit Vnn1 Vrtn Wdhd1 Wdr81 Wee2 Wnt10b Wnt8b Xcl1 Yars1 Ywhaz Zc3hav1l Zfp41 Zfp503 Zfp513 Zfp750 Zfp786 ZNF251 ZNF408 ZNF502
Znrd2

Down-regulated or lower (300):
Srrt, Sirt6, Srsf11, Senp6, Fam20b, Matn4, Chl1, Elk4, Lrp1, Hvcn1, Plekha4, Mmp12, Sys1, Ankrd27, Usp26, Ldb2, Ext2, Glg1, Dnajc10, Ifit2, Large2, Or51i1, Nhlh2, Tmem119, Muc20,
Ces4a, Mlf2, Psmb3, Lama5, Galt, C9ORF135, Usp4, Kif20a, Dhx8, Usp32, Tmem17, Trim17, Rsl1d1, Mrps16, Pkhd1, Rbp3, Mgat4c, Olfml3, CES3, Mau2, Dcaf1, Trp53rkb, Npepps, Spag7, Tbrg1,
Sat1, Gpr39, H4c16, Slc37a3, Prr11, Selenom, Vsig4, C2ORF80, C11ORF68, Cpt1b, Spata1, Cbx7, HIST1H2BO, Copb1, Sh3d19, Tdg, Megf6, SLFN12L, Gucy2f, Eif3m, Pdzd2, Ccnj, Cpox, Pcdh1, Mif4gd,
Gsk3b, Mllt3, Edn2, Brwd3, Mmp10, C1ORF54, Klhdc9, Vav3, Myo3a, Armcx6, Ptges2, C16ORF70, Prokr1, Atad3a, Creb3l2, Coq10b, Tmem222, C2cd2l, Tmem167b, Bpifb4, Prpf6, Chpf2, Cavin3, Psmd14, Snrnp70,
Ddb2, Cdca2, Tmem164, Fancd2, Txnl4a, C16ORF46, Gtpbp6, Vasp, Kif6, Pdzrn4, Epha5, Dcaf13, Sult1c2, Utp23, Eif2b5, Tm4sf5, Flcn, Nono, Ctu1, Gata1, Mrpl36, Ehhadh, Cmklr2, Rbm12, Rac1,
Zdhhc14, Ednrb, Irf2bp1, Cd63, Srpk2, Rpe, Usp43, Kras, Mta1, Sectm1b, Azgp1, Jph2, Cenpe, Ebf4, Chst1, Map3k9, Ell, Pum2, Spats2, Med25, Dnmt1, Armc1, Ankrd53, Iqgap1, Nipal2,
C19ORF70, Epha10, Asb9, Celf2, Tmem116, Sh3rf2, Psors1c2, Glt8d1, Plekhb1, Mettl25b, Tspyl4, Rrh, Pabir1, Nudt3, Zswim1, Inpp5d, Bbs9, Odam, Ndufa5, Ostm1, Apoh, Sec13, Mis12, Tusc3, Uaca,
Ubxn4, Snx2, Bmp6, Med9, Slc35e4, Setx, Gsg1, Sec22a, Suz12, Kcnk4, Tacc3, Pola1, Togaram2, Mkrn2, Adgrv1, Alkbh7, Prom2, Lamc3, Appl1, Dhrs7b, Krt5, Aebp2, Etf1, Jak2, Lyplal1,
Smtnl1, Zfand6, Cdh26, Rrp7a, Lnx2, Sirpb1a, Nagpa, Sfrp5, Fkbp11, Atcay, Atf7ip, Agxt, Prrt4, Cst8, Pirb, Bcl7a, Ahsa1, Pa2g4, Cdk5rap3, Pop1, Stk16, Klrg1, Acad8, Calhm2, Gpc2,
Rassf10, Fblim1, Rnase1, C14ORF79, Med27, Cdc23, Vps25, Pcdhb3, Ptpn13, Cxxc1, B3gnt3, Gga1, Cd84, Osbp2, Ubl7, Atp7a, Cd69, Ppa2, Mrpl16, Alas1, Fabp7, Ankrd7, Pdzd4, Pcnx1, Taf8,
Snx30, Zc3h10, Polm, Cps1, Fkbp4, Mindy2, Fzd7, Or1l8, Zfp280d, Xrcc4, Zfp46, Cenpm, Tia1, Adipoq, Ncoa3, Smad9, Ddx24, Por, Tex9, Itga2, Arhgap23, Rpl22, Dnajb8, Ca13, Tdrd1,
Hsf5, C11ORF54, Rbm8a, Smap1, Iffo2, Nfkbiz, Itga4, Ddx18, Rgs12, Efhb, Gatd1, Ccnl2, Nop2, Tagap, KIAA1804, Macroh2a1, FAHD2B, Chtf8, Lrp4, B9d2, Rnf5, F3, Whamm, Klhl30, Anpep
